adenosine deaminase activity
Homo sapiens, Gene Ontology annotations

Catalysis of the reaction: adenosine + H2O = inosine + NH4+.

Identifier: GO:0004000
Synonyms: adenosine deaminase reaction
Parent terms: is a hydrolase activity, acting on carbon-nitrogen (but not peptide) bonds, in cyclic amidines; is a deaminase activity
Child terms with annotated genes: tRNA-specific adenosine deaminase activity (7)
Aspect: molecular function
Evidence codes: EXP inferred from experiment; IBA biological aspect of ancestor; IDA direct assay; IEA electronic annotation; IMP mutant phenotype; ISS sequence or structural similarity

Genes annotated directly (4):
- ADA (adenosine deaminase): enables, IDA PMID:11999881; IDA PMID:16670267; IMP PMID:26166670; IDA PMID:3182793; 6 more
- LACC1 (laccase domain multifunctional purine nucleosidase 1): enables, IDA PMID:31978345; IBA; IEA
- ADA2 (adenosine deaminase 2): enables, EXP PMID:15926889; IDA PMID:20147294; EXP PMID:20453107; IEA; 1 more
- MAPDA (N6-Methyl-AMP deaminase): enables, IBA

Genes annotated directly: enables, IEA (6):
- ADAD1 (adenosine deaminase domain containing 1)
- ADAD2 (adenosine deaminase domain containing 2)
- ADAR (adenosine deaminase RNA specific)
- ADARB1 (adenosine deaminase RNA specific B1)
- ADARB2 (adenosine deaminase RNA specific B2 (inactive))
- ADAT1 (adenosine deaminase tRNA specific 1)

Further genes annotated to more specific terms (1):
ADAT2
